Disease: CLOVES syndrome
Species: Xenopus laevis
Database: Alliance of Genome Resources disease annotations
Description: A syndrome that is characterized by congenital lipomatous overgrowth, progressive, complex and mixed truncal vascular malformation, and epidermal nevi that has material basis in somatic mosaicism for postzygotic activating mutations in the PIK3CA gene on chromosome 3q26.
Identifier: DOID:0080351
Synonyms: Clove Syndrome; congenital lipomatous overgrowth, vascular malformations, and epidermal nevi; Congenital Lipomatous Overgrowth, Vascular Malformations, Epidermal Nevi, and Skeletal-Spinal Abnormalities
Parent terms: is a syndrome; is a lipoma; is a Nevus; is a Vascular Malformations; is a Musculoskeletal Abnormalities
Evidence codes: IEA electronic annotation

Associated genes (2):
- pik3ca.S (phosphatidylinositol-4,5-bisphosphate 3-kinase catalytic subunit alpha S homeolog): implicated via orthology, IEA based on PIK3CA (Hsa)
- pik3ca.L (phosphatidylinositol-4,5-bisphosphate 3-kinase catalytic subunit alpha L homeolog): implicated via orthology, IEA based on PIK3CA (Hsa)
